Organism: Homo sapiens
Source: DSigDB
Evidence: Therapeutic Target Database

Inhibitor (4):
- HTR2B (5-hydroxytryptamine receptor 2B)
- HTR2A (5-hydroxytryptamine receptor 2A)
- HTR2C (5-hydroxytryptamine receptor 2C)
- HTR6 (5-hydroxytryptamine receptor 6)

Compound: Methoxybufotenin
